# neuron projection membrane (GO:0032589)

Organism: Homo sapiens
Source: miEAA, GO Annotations indirect mature

microRNAs (88):
hsa-miR-4505, hsa-miR-3130-3p, hsa-miR-6506-5p, hsa-miR-128-1-5p, hsa-miR-4722-5p, hsa-miR-302b-3p, hsa-miR-214-5p, hsa-miR-93-5p, hsa-miR-940, hsa-miR-6808-5p, hsa-miR-520a-3p, hsa-miR-520h, hsa-miR-372-3p, hsa-miR-520g-3p, hsa-miR-302d-3p, hsa-miR-4763-5p, hsa-miR-520b-3p, hsa-miR-6884-5p, hsa-miR-526b-3p, hsa-miR-106a-5p, hsa-miR-128-2-5p, hsa-miR-7977, hsa-miR-548aj-3p, hsa-miR-6746-5p, hsa-miR-4731-5p,
hsa-miR-5186, hsa-miR-548am-3p, hsa-miR-17-5p, hsa-miR-6771-5p, hsa-miR-186-3p, hsa-miR-6847-3p, hsa-miR-5690, hsa-miR-665, hsa-miR-6811-3p, hsa-miR-548j-3p, hsa-miR-1827, hsa-miR-6514-3p, hsa-miR-939-3p, hsa-miR-5684, hsa-miR-6893-5p, hsa-miR-373-3p, hsa-miR-20a-5p, hsa-miR-5089-5p, hsa-miR-548x-3p, hsa-miR-5688, hsa-miR-24-3p, hsa-miR-4787-5p, hsa-miR-520e-3p, hsa-miR-320a-3p, hsa-miR-302e,
hsa-miR-548q, hsa-miR-675-5p, hsa-miR-5787, hsa-miR-619-5p, hsa-miR-302c-3p, hsa-miR-106b-5p, hsa-miR-2861, hsa-miR-3116, hsa-miR-6778-3p, hsa-miR-495-3p, hsa-miR-17-3p, hsa-miR-5589-5p, hsa-miR-485-5p, hsa-miR-512-3p, hsa-miR-6894-3p, hsa-miR-548ah-3p, hsa-miR-661, hsa-miR-4252, hsa-miR-4466, hsa-miR-548aq-3p, hsa-miR-520d-3p, hsa-miR-618, hsa-miR-519d-3p, hsa-miR-4284, hsa-miR-520c-3p,
hsa-miR-5588-3p, hsa-miR-4478, hsa-miR-302a-3p, hsa-miR-3929, hsa-miR-6499-5p, hsa-miR-20b-5p, hsa-miR-150-5p, hsa-miR-16-5p, hsa-miR-548ae-3p, hsa-miR-6781-5p, hsa-miR-22-3p, hsa-miR-3178, hsa-miR-455-3p
